XERODERMA PIGMENTOSUM, COMPLEMENTATION GROUP C
Homo sapiens, DisGeNET, all sources

UMLS: C2752147
Class: Disease or Syndrome; Congenital Abnormality

Score 0.3 or more (1):
XPC

Score below 0.1, mostly text-mined (68):
TP53 NR1H2 RAD23B XPA CCND1 CAT ERCC2 MAPK1 XRCC1 XRCC3 ADA AKT1 BRCA1 CDKN1B CDKN2A CETN2 CHD1 CRK MAPK14 CSNK2A1 DHFR NQO1 EPHB2 ERCC5 ESR1
GSTT1 HTT HSP90AA1 CXCL8 EIF6 KRAS MDM2 ATXN3 MMP1 MPG NBN OGG1 PIK3CA PIK3CB PIK3CD PIK3CG POLH PTGS2 RECQL RREB1 TIE1 TP73 UBE2V1 AIMP2 USP11
CUL4A EIF3A GRAP2 CIB1 AHSA1 ZNF629 RNF19A POLDIP2 NLRP2 ZNF253 ZNF436 ARHGAP24 ZNF569 CASC2 ZNF763 PEDS1 PEDS1-UBE2V1 XRCC6P5
